Organism: Saccharomyces cerevisiae S288C
Source: Gene Ontology annotations
Aspect: biological process
Evidence codes: IBA biological aspect of ancestor; IDA direct assay; IMP mutant phenotype; ISS sequence or structural similarity

Genes annotated directly (7):
- LAP2 (bifunctional aminopeptidase/epoxide hydrolase): involved in, ISS
- TMA108 (Tma108p): involved in, IBA
- APE2 (metallo-aminopeptidase): involved in, IMP PMID:3286257; IDA PMID:6352682; IBA
- STE23 (metalloendopeptidase): involved in, IBA
- RPT2 (proteasome regulatory particle base subunit RPT2): involved in, IMP PMID:9724628
- BAR1 (aspartyl protease BAR1): involved in, IDA (has input MF(ALPHA)1) PMID:9249020
- AAP1 (arginine/alanine aminopeptidase): involved in, IBA

GO term: peptide catabolic process
The chemical reactions and pathways resulting in the breakdown of peptides, compounds of 2 or more (but usually less than 100) amino acids where the alpha carboxyl group of one is bound to the alpha amino group of another.
Identifier: GO:0043171
Synonyms: peptide breakdown; peptide catabolism; peptide degradation
Parent terms: is a peptide metabolic process; is a catabolic process
